# Salicoside (HMDB03546)

Organism: Homo sapiens
Source: Enrichr library HMDB Metabolites
Set type: enzymes and proteins linked to a metabolite
Resource: http://www.hmdb.ca/downloads

Genes (96):
MURP, MANX, PTS25B, SGAB, SGCA, AGAV, FRVB, SRLE, FRWD, FRWB, MTLA, YPDH, PTS16ABC, PTS20A, PTS19A, MTLF, PTS28ABC, PTS35A, PTS31BC, FRYA, PTS9AB, PTS20B, PTS31A, CMTB, PTS37BC,
MALX, PTS12BCA, FRUB, PTS34B, NAGE, PTSN, PTS10A, PTS11A, CRR, PTS5ABC, PTSG, PTS15B, PTS4ABC, PTS19B, CELC, PTS37A, LICB, EF0081, CHBA, HRSA, PTS38BC, PTHA, PTS22CBA, GATB, PTS32A,
ULAC, PTS32BC, BGLF, PTS2CB, PTS24BCA, MANL, PTS37C, PTS38A, CHBB, GLVC, QRSL1, ANLN, PTS35B, MNGA, PTS23B, TAGT, PTS18CBA, PTS36A, PTIB, PTS2A, SGCB, PTS11BC, PTS15A, ASCF, PTS1BCA,
YADI, PTS36B, PTS23A, SRLB, FRVA, EF0080, FRUA, YPDD, AGAB, PTS30BCA, TREB, PTS21A, ULAB, PTS, PTS33BCA, PTS27BCA, GLVB, PTSA, CMTA, FRYB, PTS17A
